# Hirschsprung Disease Ganglioneuroblastoma

Organism: Rattus norvegicus
Source: Rat Genome Database disease ontology annotations
Evidence codes: ISO sequence orthology

Genes annotated directly (1):
- Phox2b (paired-like homeobox 2b): ISO from ClinVar PMID:15338462

Identifier: DOID:9001466
Synonyms: Neuroblastoma with Hirschsprung disease
Parent terms: is a Hirschsprung's disease; is a ganglioneuroblastoma
